Organism: Homo sapiens
Source: miEAA, miRTarBase mature

microRNAs (1):
- hsa-miR-335-5p

microRNA set: KLRF1
